# nicotinamide riboside transmembrane transporter activity

Organism: Schizosaccharomyces pombe
Source: Gene Ontology annotations
Aspect: molecular function
Evidence codes: ISO sequence orthology

Enables the transfer of nicotinamide riboside, which is a pyridine-3-carboxamide covalently bonded to a ribose sugar, from one side of a membrane to the other.

Genes annotated directly (1):
- thi7 (transporter Thi7): enables, ISO

Identifier: GO:0034257
Parent terms: is a nucleoside transmembrane transporter activity
